MED24 (Homo sapiens): relations recorded in MSigDB transcription factor motif sets

MED24 has its expression controlled by HOXA4; MEF2A; POU2F1; STAT5B; VSX1; YY1.